SUBSTANCE-RELATED DISORDER
Homo sapiens, Enrichr library Jensen DISEASES Experimental 2025

Set type: genes associated with a disease
Resource: http://diseases.jensenlab.org/

Genes (212):
ADAMTSL2, ADGRL2, ADGRV1, AGBL4, AKAP1, AMT, ANKS1B, APLF, ARFGAP1, ARHGAP25, ARID5B, ASXL1, BAD, BANK1, BARHL2, BDNF, BLM, BNC1, BTBD18, BTN2A2, BTN3A1, BTN3A2, C18orf32, C20orf203, C3orf62,
CACNA2D3, CADM2, CAMKMT, CASP8, CATSPERT, CATSPERZ, CCDC88B, CEP57, CHRNA2, CHRNA3, CHRNA4, CHRNA5, CHRNA6, CHRNB3, CHRNB4, CLU, CNIH3, CNNM2, CNOT4, COL20A1, COMMD7, CTNNA2, CTNNAL1, CTNND1, CTTNBP2,
CYP2A6, CYP2A7, DBH, DNMT3B, DPP4, DPYD, DRD2, DYM, ECRG4, EED, EFCAB8, EGLN2, ELAVL4, ELOVL3, ENO4, EPB41, EPHX2, ERC2, ERCC8, ESRRA, FAM163B, FANCL, FBXL15, FES, FLACC1,
FOXP2, FRRS1L, FURIN, GAPVD1, GBF1, GNAI1, GNAI2, GNAT1, GPR137, H1-3, H2BC10, H2BC9, H3C6, H3C7, H3C8, H4C6, H4C7, H4C8, HAX1, HDDC3, HDGFL3, HIKESHI, HSPA12A, HSPA5, HYAL3,
HYKK, IFRD2, IREB2, KAT2B, KCNK4, KCNQ2, KDM4A, LIPG, LITAF, LSM8, LSMEM2, LTAP1, LYSMD3, MAGI2, MAML2, MAML3, MAN2A2, MAPRE1, MED19, METTL15, MIA, MSI2, MTMR2, MYMK, NCAM1,
NCK2, NDUFAF2, NFKB2, NICN1, NKAIN4, NOL4L, NSG2, NT5C2, NUP210L, OPRD1, OTX2, PDE4B, PITX3, PLCB3, PLCL2, POU4F2, PPP6C, PRC1, PRDX5, PROKR1, PSAPL1, PSD, PSMA4, PTK2B, PTPRF,
RAB4B, RABEPK, RBM5, RBM6, RCCD1, REV3L, RHOA, RMI2, RPEL1, RPL17, RPS6KA4, RTKN2, RUNX1T1, SARDH, SCAI, SCARA3, SCOC, SELENOH, SEMA3B, SEMA3F, SEMA6D, SGO1, SH3GL3, SHTN1, SIX2,
SIX3, SLC38A3, SLC39A8, SLC4A10, SLC60A2, SMIM15, SMIM19, SNRPA, SORCS2, SORL1, ST3GAL3, STRADB, TANK, TCF20, TCTA, TENM2, TMEM170B, TMEM245, TMPRSS5, TMX2, TOX, TPM3, TRAK2, TRMT112, TTC29,
UBAP2L, UNC45A, USP4, VAX1, VRK2, YTHDF2, ZBTB20, ZDHHC5, ZNF184, ZNF391, ZNF804A, ZSWIM6
